# Detection of Chemical Stimulus Involved in Sensory Perception of Taste (GO:0050912)

Organism: Homo sapiens
Source: Enrichr library GO Biological Process 2026
Set type: genes annotated to a Gene Ontology biological process
Resource: http://www.geneontology.org/

Genes (42):
TAS2R31, TAS2R50, PIGR, CST1, TAS2R38, RTP3, AZGP1, TAS2R4, TAS2R19, TAS2R46, PKD2L1, TAS1R3, TAS2R41, TAS2R3, TAS1R2, CST4, TAS2R42, TAS2R43, TAS2R5, TAS2R13, LPO, TAS2R1, TAS2R40, TAS2R10, TAS2R39,
GNAT2, TAS2R60, TAS2R16, RTP1, PIP, PKD1L3, RTP4, TAS2R45, TAS2R14, TAS2R7, RTP5, TAS2R30, CST2, RTP2, CA6, TAS2R8, TAS2R9
